Organism: Homo sapiens
Source: Enrichr library BioPlex 2017
Set type: proteins that physically interact with the named protein or belong to its complex
Resource: http://bioplex.hms.harvard.edu/

Genes (15):
TMEM185A, KIFAP3, PCDHGC3, GDE1, PCK2, BIRC2, SLC25A41, TIGD5, CCR1, CCNL2, S1PR2, CYP2S1, MARVELD2, GJB7, MED21

Gene list: GAP43
